Organism: Homo sapiens
Source: ChEA3 tissue library, retina
Content: genes co-expressed with the factor in samples of this tissue

Co-expressed genes (300):
GDAP1L1, IGLON5, KCNQ2, CACNB1, GDI1, VSTM2L, BMERB1, L1CAM, CCER2, PNMA3, MAPT, OLFM1, SAMD14, ELAVL3, ISLR2, ADAM11, RTN1, TAGLN3, STMN4, CCDC184, CHRNA4, PDZD4, NSG1, SEPTIN6, PRRT2,
ATP9A, GNG3, GABBR1, MGAT3, RIT2, FNDC5, LINGO1, ATCAY, ARHGAP33, MAPRE2, SCRT2, ZNF423, RUSC1, FKBP1B, POU2F2, MAST1, RAB11FIP4, CLEC4G, TUBB2A, RAB6B, HCRT, TLE6, SBK1, SLC37A1, CRABP1,
STMN3, MAP6, SYT13, ZNF521, DPYSL5, RAB15, RUNDC3A, FAM131B, GNAS, PRPH, RTN2, SYT7, NLGN3, GRIN2D, NACAD, CRMP1, JPH4, SOX3, BASP1, CPNE9, INA, KIF3C, CHRNB3, CACNG4, CDKN2D,
TMEM35A, MYT1, FERD3L, GAP43, ATP6V1G2, RBPMS2, PLEKHA6, CALM3, NOVA2, CLEC18B, KLC1, FXYD6, TRH, ZCCHC12, ACTL6B, STMN2, CELF5, TCEAL5, SHISA7, HSPA12A, CPLX2, SEZ6L, UNC13A, LPAR2, GPR153,
MLLT11, PDE9A, FXYD7, KCTD15, IRX4, BARHL2, MPO, ISL1, CIB2, PPP1R16B, APBA1, IRX2, EOMES, NMNAT2, ABAT, TPPP3, MATCAP1, SHISAL1, PIP4K2B, DENND6B, NKAIN1, SSBP3, NECAB2, RP11-114M1.3, KIF5A,
ASTN1, SV2A, ATL1, CELF3, TTC9B, MAGED4B, CELF4, DNAAF9, POU4F3, APBA2, CALB2, DNAJB5, NALF2, BRSK1, FBN3, TTYH1, PLPPR3, NRN1, NAGK, IGLV7-46, CPXM1, MLN, HCN3, SHD, SOBP,
DPF1, CD200, PJA1, GRIPAP1, GABRA3, ZNF821, SLC17A6, MAPK10, SNCG, LGI2, ZDHHC8BP, PRDM2, GLRA2, POU4F1, TUBA1A, RFPL4B, EBF1, PPP1R1A, TMEM121B, RP11-12L8.2, RET, EPHB1, PAK5, ADARB1, PPFIA3,
PTPRA, YWHAH, SEPTIN5, CORO2B, CBLN2, CHST8, GABBR2, SHISA6, SYT5, RP11-385J1.3, REEP1, CDK5R1, SNN, TCEAL7, HDAC6, GPRIN1, ADGRL1, PSD2, MDC1, C14orf132, HCN4, P2RX3, EBF3, ADD2, RBFOX3,
SMIM18, CACNB3, NEFM, TP53I11, ACVR1B, CACNG5, TMSB15A, MAPK8IP2, TRIM3, CHGB, BRINP2, TFAP2D, SIT1, SRRM3, TMEM151B, CCL1, CERK, TAFA5, SLC7A10, ANKS1A, HPR, PTCH1, NYAP1, CDH20, BSN,
FATE1, NCOA6, FSTL4, SPECC1L, FABP6, CATSPER4, B3GAT1, SEPTIN3, CASTOR3P, GARIN5B, RND2, DIPK1C, CLCN6, NCAN, CCDC188, RNF112, SMPD3, MCF2L, RIMS3, NGRN, TMEM145, DPYSL3, CNIH2, RP11-96L14.8, CIMIP1,
ONECUT3, GPR173, TMEM178A, VMA12, SH3BGRL2, CYTH2, LYSMD4, SYT3, SMARCC2, PPP1R1C, CCDC136, CBFA2T2, RNF10P1, RAB3C, MAGED4, SLC25A14, BCL9, HTATSF1, EPB41L3, LRFN5, CTNND2, EFNA3, RASSF4, NDUFA5P8, ARRB2,
PRR36, AP000344.4, CDK14, AP001331.1, CADM3, TBX2, GNG2, RP11-483E23.3, FGF3, CLIP3, RBFOX1, DRP2, TUBB3, KCNAB3, AKAP6, NOL4L, PIRT, HRC, INPP5F, MAGEE2, BAALC, DNMT3B, LRRC55, AKR1C2, APBB3

Transcription factor: MEIS3 (Meis homeobox 3)
